Organism: Homo sapiens
Source: miEAA, miRPathDB GO Molecular function mature

microRNAs (1):
hsa-miR-34a-5p

microRNA set: aldo-keto reductase (NADP) activity
